Organism: Mus musculus
Source: Alliance of Genome Resources disease annotations
Evidence codes: IEA electronic annotation

Associated genes (1):
- Lhcgr (luteinizing hormone/choriogonadotropin receptor): implicated via orthology, IEA based on LHCGR (Hsa)

Disease: familial male-limited precocious puberty
An endocrine system disease characterized by onset in early childhood of accelerated growth, early development of secondary sexual characteristics, and reduced adult height in males only that has material basis in heterozygous mutation in the LHCGR gene on chromosome 2p16.3.
Identifier: DOID:0111545
Synonyms: familial gonadotrophin-independent sexual precocity; familial gonadotropin-independent male-limited sexual precocity; familial gonadotropin-independent sexual precocity; familial precocious puberty; familial testotoxicosis; FMPP
Parent terms: is a autosomal dominant disease; is a Precocious Puberty
